Gene list: decreased length of long bones
Species: Mus musculus (genes given as human orthologs)
Database: Harmonizome dataset MPO Gene-Phenotype Associations
Description: reduced end-to-end length of the several elongated bones of the extremities (Mammalian Phenotype Ontology, MP_0004686)
Link: http://www.informatics.jax.org/searches/Phat.cgi?id=MP:0004686
Set type: phenotype
Association: gene-phenotype associations from phenotyping studies of knockout mice
Measurement: association by various assays depending on phenotype

Genes (201):
ACAN, ACAP3, ACP5, ACVR1, ADGRF5, ALX4, ANKH, ARSB, ATN1, BAG3, BBS5, BBX, BGN, BMP5, BMPR1B, BPNT2, CBFB, CD44, CDKN1C, CHKB, CHPF, CHST11, CLEC2D, COL10A1, COL11A1,
COL12A1, COL1A1, COL27A1, COL2A1, COMP, CREB3L2, CRTAP, CSF1, CSF1R, CSGALNACT1, DDR2, DMP1, DNASE1L2, DRD2, DYM, EBF2, EGR2, ELMOD1, ESR1, ESR2, EVC, EVC2, EVX2, FAM151B, FBN1,
FGF18, FGF23, FGF9, FGFR1, FGFR3, FIG4, FLNB, FMN1, FOS, FOXC1, GAS1, GDF5, GGT1, GHR, GHRHR, GLI2, GLI3, GNAS, GPER1, GRHL3, GUSB, HAPLN1, HELLS, HOXA11, HOXC10,
HOXD11, HOXD12, HOXD13, HOXD9, HSD17B7, HSPG2, IBSP, IDUA, IFT172, IFT80, IGFALS, IHH, IL10, IL6ST, INPP4B, INPP5D, IRF6, IRS1, ITGA10, ITGB1BP1, JDP2, KCNJ9, KIF3A, KL, LEP,
LEPR, LMBR1, LNPK, LRRK1, LTBP3, MAPKAPK2, MATN3, MC3R, MEX3C, MIB2, MINDY1, MIR140, MITF, MKS1, MMP13, MMP14, MMP16, MMP2, MMP9, MSTN, MSX2, MXRA7, NABP2, NFXL1, NIPBL,
NOS3, NPPC, NPR2, NSUN2, OFD1, OSTM1, PAPPA2, PAPSS2, PDS5B, PHEX, PHOSPHO1, PIP4K2B, PITX1, PKD1, PKDCC, POSTN, PRDM4, PRKG2, PRPSAP2, PRRX1, PTH, PTH1R, PTHLH, PTPN11, PTPN2,
RCAN2, RETREG3, ROR2, RPL38, RPS6KA3, RSPO2, RUNX2, RYK, SFN, SFRP2, SH3GL2, SHH, SIK3, SLC13A1, SLC26A2, SLC35D1, SLC38A10, SLC39A13, SLC39A14, SLC40A1, SLC4A4, SLC6A3, SMOC1, SMPD3, SNAPC4,
SP8, SPARC, SPRED2, SPTBN1, SRC, SUMF1, TBX15, TBX4, TCF7, TGFB2, THRA, THRB, TNFAIP1, TNFSF11, TRAF6, TRPS1, TWSG1, VDR, VKORC1, WNT5A, WNT7A, WNT9A, XYLT1, YIPF1, ZBTB16,
ZEB1
